Organism: Rattus norvegicus
Source: Gene Ontology annotations
Aspect: biological process
Evidence codes: IEA electronic annotation; IMP mutant phenotype; ISO sequence orthology

Genes annotated directly (1):
- Usp30 (ubiquitin specific peptidase 30): involved in, IMP PMID:24896179; IEA; ISO

Genes annotated directly: involved in, IEA; ISO (4):
Tspo, Pptc7, Fbxl4, Pink1

Genes annotated directly: acts upstream of or within, ISO (4):
Clec16a, Rnf41, Tigar, Tp53

Further genes annotated to more specific terms (2):
- Htra2 (HtrA serine peptidase 2)
- Vps13c (vacuolar protein sorting 13 homolog C)

GO term: negative regulation of mitophagy
Any process that stops, prevents or reduces the frequency, rate or extent of mitophagy.
Identifier: GO:1901525
Synonyms: down regulation of macromitophagy; down-regulation of macromitophagy; downregulation of macromitophagy; negative regulation of macromitophagy
Parent terms: is a negative regulation of macroautophagy; is a regulation of mitophagy; is a negative regulation of autophagy of mitochondrion
Regulates: negatively regulates mitophagy
Child terms with annotated genes: negative regulation of type 2 mitophagy (2)
